positive regulation of autophagy
Rattus norvegicus, Gene Ontology annotations

Any process that activates, maintains or increases the rate of autophagy. Autophagy is the process in which cells digest parts of their own cytoplasm.

Identifier: GO:0010508
Parent terms: is a positive regulation of catabolic process; is a regulation of autophagy
Regulates: positively regulates autophagy
Child terms with annotated genes: positive regulation of macroautophagy (97); positive regulation of autophagy in response to ER overload (3); positive regulation of autophagy of mitochondrion (28); positive regulation of chaperone-mediated autophagy (1)
Aspect: biological process
Evidence codes: IBA biological aspect of ancestor; IDA direct assay; IEA electronic annotation; IMP mutant phenotype; ISO sequence orthology; ISS sequence or structural similarity

Genes annotated directly (25):
- Lrrk2 (leucine-rich repeat kinase 2): involved in, IBA; IEA; ISO
- Map3k7 (mitogen activated protein kinase kinase kinase 7): involved in, IMP PMID:35078016; IEA
- Rnf152 (ring finger protein 152): involved in, IEA; ISS; IBA; ISO
- Map2k1 (mitogen activated protein kinase kinase 1): involved in, IDA PMID:26581593
- Becn1 (beclin 1): involved in, IMP PMID:21490676; IMP PMID:22498478; IMP PMID:24674959; ISS; 2 more
- Hmgb1 (high mobility group box 1): involved in, IMP PMID:23604926; IEA; ISO
- Gsk3b (glycogen synthase kinase 3 beta): involved in, ISS; IBA; ISO
- Prkaa2 (protein kinase AMP-activated catalytic subunit alpha 2): involved in, ISS; IBA; ISO
- Fbxw10 (F-box and WD repeat domain containing 10): involved in, IBA
- Elavl1 (ELAV like RNA binding protein 1): involved in, IMP PMID:33372336
- Smo (smoothened, frizzled class receptor): involved in, IDA PMID:31221056
- Atg7 (autophagy related 7): involved in, IMP PMID:22498478; IDA PMID:24674959; IMP PMID:25639566; IMP PMID:33372336
- Tlr9 (toll-like receptor 9): involved in, IDA PMID:18632594
- Trim65 (tripartite motif-containing 65): involved in, IBA; IEA; ISO
- Flcn (folliculin): involved in, ISS; IEA; ISO
- Atf6 (activating transcription factor 6): acts upstream of or within, ISO
- Gsk3a (glycogen synthase kinase 3 alpha): involved in, ISS; IBA; ISO
- Ager (advanced glycosylation end product-specific receptor): involved in, IMP PMID:22293957
- Mir222 (microRNA 222): involved in, IMP PMID:33792838
- Prkaa1 (protein kinase AMP-activated catalytic subunit alpha 1): involved in, ISS; IBA; IEA; ISO
- Trim21 (tripartite motif-containing 21): involved in, IBA; IEA; ISO
- Ormdl3 (ORMDL sphingolipid biosynthesis regulator 3): acts upstream of or within, ISO
- Ambra1 (autophagy and beclin 1 regulator 1): involved in, IMP PMID:25117440; IEA; ISO
- Atg5 (autophagy related 5): involved in, IMP PMID:30715741
- Depdc5 (DEP domain containing 5, GATOR1 subcomplex subunit): involved in, IBA

Genes annotated directly: involved in, IEA (9):
- Hmgb1l2 (high mobility group box 1 like 2)
- Hmgb1l5 (high mobility group box 1 like 5)
- LOC108350839 (high mobility group protein B1-like)
- AABR07035218.1
- Hmgb1l3 (high mobility group box 1 like 3)
- LOC134478941 (high mobility group protein B1-like)
- LOC134485624 (high mobility group protein B1-like)
- Hmgb1l1 (high mobility group box 1 like 1)
- LOC134483981 (high mobility group protein B1-like)

Genes annotated directly: involved in, ISO (30):
Trim23, Tmem59, Rab37, Cdk16, Irgq, Ulk1, Optn, Endog, Tsc2, Mtdh, Plk2, Atg101, Mid2, Sh3glb1, Ticam1, Xbp1, Stk11, Tpcn1, Ccny, Deptor, Trim8, Dapk1, Rock1, Dcn, Rpgr,
Nod2, Atg2a, Pik3c2a, Atg16l1, Hpse

Genes annotated directly: involved in, IBA; ISO (4):
- Dhrsx (dehydrogenase/reductase X-linked)
- Plekhf1 (pleckstrin homology and FYVE domain containing 1)
- Svip (small VCP interacting protein)
- Trim32 (tripartite motif-containing 32)

Genes annotated directly: involved in, ISS; ISO (10):
Ifnb1, Tp53inp1, Kat5, Ubr4, Mefv, Ifng, Foxo1, Ufl1, Irgm, Sh3bp4

Genes annotated directly: involved in, IEA; ISO (13):
- Atg13 (autophagy related 13)
- Foxo3 (forkhead box O3)
- Nod1 (nucleotide-binding oligomerization domain containing 1)
- Pim2 (Pim-2 proto-oncogene, serine/threonine kinase)
- Prkd1 (protein kinase D1)
- Rb1cc1 (RB1-inducible coiled-coil 1)
- Setd2 (SET domain containing 2, histone lysine methyltransferase)
- Slc35d3 (solute carrier family 35, member D3)
- Sqstm1 (sequestosome 1)
- Tbk1 (TANK-binding kinase 1)
- Tfeb (transcription factor EB)
- Usp20 (ubiquitin specific peptidase 20)
- Zc3h12a (zinc finger CCCH type containing 12A)

Further genes annotated to more specific terms (84):
Scoc, Bnip3, Hspb8, Rufy4, Hdac6, Pip4k2a, Cdk5rap3, Adrb2, Gnai3, C9orf72, Sesn2, Mapk3, Sting1, Pip4k2c, Gba1, Slc25a4, Eif2ak1, Ripk2, Lrsam1, Moap1, Camkk2, Gpsm1, Cers1, Chek2, Rab12,
Snx7, Snx18, Huwe1, Rnf31, Cdc37, Sirt1, Fbxo7, Tlr2, Bnip3l, Wdr45, Pip4k2b, Sptlc1, Dele1, Sptlc2, Ddit3, Plk3, Il4, Hk2, Ralb, Gdf1, Atm, Vps13d, Wipi1, Hif1a, Bid,
Stub1, Snx4, Fyco1, Snx30, Prkn, Slc25a5, Rab3gap2, Tom1, Tomm7, Smcr8, Tsc1, Calcoco2, Epm2a, Atp5if1, Clec16a, Mul1, Csnk2a1, Ikbkg, Kdr, Hmox1, Bag3, Htt, Wac, Trim13, Zdhhc19,
Bcl2l11, Usp33, Pink1, Wdr24, Elapor1, Ddrgk1, Vdac1, Ube2a, Rab3gap1
